Organism: Macaca mulatta
Source: Gene Ontology annotations
Aspect: molecular function
Evidence codes: IEA electronic annotation

Genes annotated directly (2):
- BTRC (beta-transducin repeat containing E3 ubiquitin protein ligase): enables, IEA
- CRK (CRK proto-oncogene, adaptor protein): enables, IEA

Further genes annotated to more specific terms (57):
ABL1 ABL2 BCAR3 CBL CBLB CBLC FBXW7 FGR GRAP GRAP2 GRB2 HCK IRS1 LCK LDLRAP1 LEO1 MAPK1 MAPK3 NCK2 NEDD4 PCIF1 PFN1 PIK3R1 PIK3R2 PIK3R3
PIN1 PLCG2 PTPN11 PTPN3 PTPN5 PTPN6 RASA1 RTF1 SAMSN1 SCAF4 SCAF8 SFN SH2D3A SH2D3C SH3BP2 SHB SHC1 SHC3 SHD SHE SHF SLA SOCS3 STAP1 SYK
VAV1 VAV2 YES1 YWHAB YWHAE YWHAZ ZAP70

GO term: protein phosphorylated amino acid binding
Binding to a phosphorylated amino acid residue within a protein.
Identifier: GO:0045309
Parent terms: is a phosphoprotein binding
Child terms with annotated genes: phosphotyrosine residue binding (46); phosphoserine residue binding (11); phosphothreonine residue binding (3)
